# negative regulation of neurotransmitter secretion

Organism: Homo sapiens
Source: miEAA, miRPathDB GO Biological process mature

microRNAs (6):
- hsa-miR-181a-5p
- hsa-miR-19a-3p
- hsa-miR-27a-3p
- hsa-miR-27b-3p
- hsa-miR-19b-3p
- hsa-miR-33a-5p
